Organism: Mus musculus
Source: miEAA, miRTarBase mature

microRNAs (13):
mmu-miR-466l-3p, mmu-miR-184-3p, mmu-miR-692, mmu-miR-708-5p, mmu-miR-1955-3p, mmu-miR-207, mmu-miR-28a-5p, mmu-miR-1903, mmu-miR-1949, mmu-miR-296-5p, mmu-miR-450b-3p, mmu-miR-1843a-5p, mmu-miR-5101

microRNA set: Prlr
